Organism: Homo sapiens
Source: Rat Genome Database disease ontology annotations
Evidence codes: IAGP association of genotype and phenotype

Genes annotated directly (4):
- DPAGT1 (dolichyl-phosphate N-acetylglucosaminephosphotransferase 1): IAGP from ClinVar PMID:22742743
- MRTFB (myocardin related transcription factor B): IAGP from ClinVar PMID:37013900
- RPS6KA3 (ribosomal protein S6 kinase A3): IAGP from ClinVar PMID:25741868
- TYR (tyrosinase): IAGP from ClinVar

Disease: Diastema
An abnormal opening or fissure between two adjacent teeth.
Identifier: DOID:9004595
Synonyms: Diastemas; Diastemata
Parent terms: is a Tooth Abnormalities
